GO term: dihydroorotate dehydrogenase activity
Species: Mus musculus
Database: Gene Ontology annotations
Description: Catalysis of the reaction: (S)-dihydroorotate + A = AH(2) + orotate.
Identifier: GO:0004152
Parent terms: is a oxidoreductase activity, acting on the CH-CH group of donors
Child terms with annotated genes: dihydroorotate dehydrogenase (quinone) activity (1)
Aspect: molecular function
Evidence codes: IBA biological aspect of ancestor; IEA electronic annotation; IMP mutant phenotype; ISO sequence orthology

Genes annotated directly (1):
- Dhodh (dihydroorotate dehydrogenase): enables, IMP PMID:20413687; IMP (part of 'de novo' UMP biosynthetic process) PMID:6249586; IMP (part of 'de novo' CTP biosynthetic process) PMID:6249586; IMP (part of UDP biosynthetic process) PMID:6249586; 3 more
